pancreatic cystadenocarcinoma
Homo sapiens, Harmonizome dataset DISEASES Text-mining Gene-Disease Association Evidence Scores

Set type: disease
Association: gene-disease associations from automated text-mining of biomedical literature
Measurement: association by text-mining

Genes (14):
- GLRX (glutaredoxin)
- KMT2A (lysine methyltransferase 2A)
- MKI67 (marker of proliferation Ki-67)
- TXN (thioredoxin)
- GGT2P (gamma-glutamyltransferase 2, pseudogene)
- MUC5B (mucin 5B, oligomeric mucus/gel-forming)
- KRAS (KRas proto-oncogene, GTPase)
- CHGA (chromogranin A)
- SYP (synaptophysin)
- GGT1 (gamma-glutamyltransferase 1)
- RET (ret proto-oncogene)
- NRAS (NRAS proto-oncogene, GTPase)
- AFP (alpha fetoprotein)
- CALCA (calcitonin related polypeptide alpha)
